mitochondrial tRNA 3'-end processing (GO:1990180)
Homo sapiens, miEAA, GO Annotations indirect mature

microRNAs (48):
- hsa-miR-616-5p
- hsa-miR-320a-3p
- hsa-miR-19a-5p
- hsa-miR-92a-3p
- hsa-miR-4635
- hsa-miR-6858-5p
- hsa-miR-378a-5p
- hsa-miR-3663-5p
- hsa-miR-1224-5p
- hsa-miR-588
- hsa-miR-4689
- hsa-miR-6782-3p
- hsa-miR-5584-3p
- hsa-let-7b-5p
- hsa-miR-4784
- hsa-miR-4781-3p
- hsa-miR-3168
- hsa-miR-6843-3p
- hsa-miR-372-5p
- hsa-miR-19b-2-5p
- hsa-miR-148b-5p
- hsa-miR-6848-3p
- hsa-miR-6805-3p
- hsa-miR-203a-3p
- hsa-miR-877-3p
- hsa-miR-16-5p
- hsa-miR-526b-5p
- hsa-miR-4755-3p
- hsa-miR-124-3p
- hsa-miR-3150b-3p
- hsa-miR-3187-3p
- hsa-miR-548s
- hsa-miR-19b-1-5p
- hsa-miR-5691
- hsa-miR-34a-5p
- hsa-miR-4435
- hsa-miR-6131
- hsa-miR-8055
- hsa-miR-371b-5p
- hsa-miR-137-3p
- hsa-miR-129-5p
- hsa-miR-6885-3p
- hsa-miR-1304-5p
- hsa-miR-373-5p
- hsa-miR-6759-3p
- hsa-miR-3915
- hsa-miR-6874-3p
- hsa-miR-196b-5p
